microRNA set: metalloendopeptidase activity
Species: Homo sapiens
Database: miEAA, miRPathDB GO Molecular function mature

microRNAs (3):
hsa-miR-143-3p hsa-miR-29b-3p hsa-miR-451a
